Organism: Danio rerio
Source: ZFIN single-gene phenotypes, by affected structure or process
Aspect: zebrafish anatomy

Genes whose perturbation gives this phenotype (2):
- buc (bucky ball): (mislocalised) buc<p106re/p106re> ZDB-PUB-181018-2
- wwtr1 (WW domain containing transcription regulator 1): (absent) wwtr1<swu46/swu46> (AB/TU) ZDB-PUB-190105-6

Phenotype: micropylar cell
Is a specialized pore forming cell of the follicle, located adjacent to the animal pole of the oocyte.  The micropylar cell makes the single micropyle (pore) through the chorion through which the sperm fertilizes the egg.
Identifier: ZFA:0005239
Synonyms: plug cell
Parent terms: is a anatomical entity; is a cell; part of ovarian follicle
